Organism: Homo sapiens
Source: Enrichr library GWAS Catalog 2025
Set type: genes mapped to variants associated with a trait
Resource: https://www.ebi.ac.uk/gwas

Genes (15):
CNTLN, COQ2, CSMD1, DOCK9, LANCL2, LRRC63, MDN1, PAIP2B, PLAC8, SETBP1, SLC15A1, TAFA4, TINAG, UQCC1, ZNF638

Set: QRS INTERVAL (SULFONYLUREA TREATMENT INTERACTION)
